# N-acetylglucosaminyl-proteoglycan 4-beta-glucuronosyltransferase activity

Organism: Mus musculus
Source: Gene Ontology annotations
Aspect: molecular function
Evidence codes: IBA biological aspect of ancestor; IC inferred by curator; IDA direct assay; IEA electronic annotation; IGI genetic interaction; ISO sequence orthology; ISS sequence or structural similarity

Catalysis of the reaction: 3-O-{alpha-D-GlcNAc-[(1->4)-beta-D-GlcA-(1->4)-alpha-D-GlcNAc](n)-(1->4)-beta-D-GlcA-(1->3)-beta-D-Gal-(1->3)-beta-D-Gal-(1->4)-beta-D-Xyl}-L-seryl-[protein] + UDP-alpha-D-glucuronate = 3-O-{[(1->4)-beta-D-GlcA-(1->4)-alpha-D-GlcNAc](n+1)-(1->4)-beta-D-GlcA-(1->3)-beta-D-Gal-(1->3)-beta-D-Gal-(1->4)-beta-D-Xyl}-L-seryl-[protein] + H+ + UDP.

Genes annotated directly (2):
- Ext2 (exostosin glycosyltransferase 2): contributes to, ISS; IEA; ISO | enables, IC PMID:10639137; IGI with Ext1 (part of heparan sulfate proteoglycan biosynthetic process; occurs in Golgi apparatus) PMID:10639137; IBA
- Ext1 (exostosin glycosyltransferase 1): enables, IDA PMID:10639137; IGI with Ext2 (part of heparan sulfate proteoglycan biosynthetic process; occurs in Golgi apparatus) PMID:10639137; IEA; ISS; 1 more

Identifier: GO:0050509
Synonyms: N-acetylglucosaminyl-proteoglycan 4-b-glucuronosyltransferase activity
Parent terms: is a glucuronosyltransferase activity
